Organism: Mus musculus
Source: TFLink, small-scale evidence

Targets (1):
- Gli1 (GLI-Kruppel family member GLI1): inferred by curator [TRRUST]; PMID 29087512, 9438426

Transcription factor: Shh (sonic hedgehog signaling molecule)
